Kinase: PRKCE (protein kinase C epsilon)
Organism: Homo sapiens
Source: KEA3, HIPPIE library
Content: binding partners from HIPPIE

Interacting proteins (79):
PPP1R15A, DSP, BAX, GRIN1, MYH2, IL32, ITGB2, BRAF, EGFR, GAD2, SRC, HSP90AB1, IBTK, IKBKB, IKBKG, H1-1, NANOG, PRKCE, NUMB, TRPV1, MYH9, KAT5, COPB1, VDAC1, SLC25A4,
KRT1, RPS6KB2, PIK3CB, COPB2, GRIN2D, GNA12, PDLIM5, RPS6KA2, ACTC1, PRKD1, ELAVL1, CFTR, BAD, GAD1, PRKCA, HK2, PKM, AFAP1, TOMM20, ACTA1, ATF2, KRT18, SNCA, RAF1, AKAP9,
ZBTB16, BCL6, TIAM1, MAPK1, PECAM1, KEAP1, SLC4A3, ADAP1, BTK, RASGRP3, FYN, HSP90AA1, CHAT, KRT8, PPP1R14A, PDPK1, STAT1, GRM5, TICAM2, YWHAZ, CNN1, MARK2, MAPK3, OPRD1, GJA1,
GNA13, ITGB1, UGT1A7, HNRNPL
